# nuclear microtubule

Organism: Aspergillus nidulans FGSC A4
Source: Gene Ontology annotations
Aspect: cellular component
Evidence codes: IEA electronic annotation

Any microtubule in the nucleus of a cell.

Genes annotated directly (1):
- ANIA_02759 (18S rRNA pseudouridine methyltransferase): located in, IEA

Identifier: GO:0005880
Parent terms: is a microtubule; part of nucleus
